Organism: Homo sapiens
Source: miEAA, miRWalk Pathways mature

microRNAs (65):
- hsa-let-7b-5p
- hsa-miR-1-3p
- hsa-miR-101-3p
- hsa-miR-106b-5p
- hsa-miR-10a-5p
- hsa-miR-10b-5p
- hsa-miR-1180-3p
- hsa-miR-122-5p
- hsa-miR-1225-5p
- hsa-miR-1229-3p
- hsa-miR-124-3p
- hsa-miR-125a-5p
- hsa-miR-125b-5p
- hsa-miR-128-3p
- hsa-miR-1296-5p
- hsa-miR-143-3p
- hsa-miR-148a-5p
- hsa-miR-148b-3p
- hsa-miR-149-5p
- hsa-miR-155-5p
- hsa-miR-15a-5p
- hsa-miR-16-5p
- hsa-miR-17-5p
- hsa-miR-192-5p
- hsa-miR-193b-3p
- hsa-miR-197-3p
- hsa-miR-20a-3p
- hsa-miR-21-5p
- hsa-miR-215-5p
- hsa-miR-23b-3p
- hsa-miR-24-3p
- hsa-miR-26b-5p
- hsa-miR-296-3p
- hsa-miR-30a-5p
- hsa-miR-30b-5p
- hsa-miR-32-5p
- hsa-miR-320a-3p
- hsa-miR-320b
- hsa-miR-324-5p
- hsa-miR-328-3p
- hsa-miR-331-3p
- hsa-miR-335-5p
- hsa-miR-346
- hsa-miR-34a-5p
- hsa-miR-375-3p
- hsa-miR-378a-3p
- hsa-miR-421
- hsa-miR-4326
- hsa-miR-455-3p
- hsa-miR-484
- hsa-miR-590-3p
- hsa-miR-615-3p
- hsa-miR-618
- hsa-miR-671-5p
- hsa-miR-744-5p
- hsa-miR-760
- hsa-miR-877-3p
- hsa-miR-877-5p
- hsa-miR-9-5p
- hsa-miR-92a-3p
- hsa-miR-92b-5p
- hsa-miR-93-3p
- hsa-miR-93-5p
- hsa-miR-98-5p
- hsa-miR-99b-5p

microRNA set: hsa00520 Amino sugar and nucleotide sugar metabolism
